# HP_SECONDARY_MICROCEPHALY

Organism: Homo sapiens
Source: MSigDB 2026.2.Hs, Human Phenotype Ontology

Secondary microcephaly. Head circumference which falls below 2 standard deviations below the mean for age and gender because of insufficient head growth after birth. [https://orcid.org/0000-0002-0736-9199]

Members (231):
ACBD5, ACO2, ACTG1, ADAM22, AGTPBP1, ALG1, ALG12, ALG9, AMPD2, ARFGEF2, ARNT2, ASNS, ASPNAT, ATP10A, ATP1A2, ATP5PO, ATP6V0A2, ATP6V1A, ATP6V1E1, ATP9A, BCKDK, BNIP1, BORCS8, BRAT1, C2orf69,
CACNA1B, CARS2, CASK, CC2D1A, CCDC88A, CDC42, CDC45, CDK4, CDKL5, CERT1, CHASERR, CHMP1A, CLP1, CLPB, CLTC, COG1, COG2, COG6, COG7, COG8, COQ9, CREBBP, CRLS1, CTNNA2, DCX,
DEGS1, DHFR, DIAPH1, DNM1, DNM1L, DOLK, DPM1, DPM2, DYRK1A, EEF1A2, EEFSEC, EFTUD2, EIF2B1, EMC1, EP300, ERCC6, ERCC8, EXOC2, EXOSC3, EXOSC8, EXOSC9, EXTL3, FAR1, FASTKD5, FDXR,
FGF12, FOXG1, FOXRED1, FRA10AC1, FTO, GABBR2, GABRA5, GABRB2, GCSH, GINS3, GLS, GLYCTK, GOLGA2, GON4L, GOT2, GPT2, GRIA2, GRIN2A, GTF3C3, GTPBP2, HIKESHI, HIVEP2, HNRNPH2, HNRNPR, HSPD1,
HTRA2, IARS1, INPP4A, IQSEC2, ISCA1, ITPR1, JAM3, JKAMP, KIF5C, LAMB2, LGI1, LGI3, MBD5, MDGA2, MDH1, MECP2, MED16, MED17, MFF, MFSD2A, MGAT2, MICOS13, MOCS3, MPC1, NACC1,
NAPB, NDUFA11, NDUFS1, NEXMIF, NGLY1, NTNG1, NTRK2, OCA2, PAFAH1B1, PARS2, PCDH12, PCLO, PIGA, PLAA, PLEKHG2, PLPBP, PMPCB, PNKP, PNPO, POMK, PPP1R12A, PPT1, PRORP, PSAT1, PTRH2,
PUF60, PUS3, PYCR2, QARS1, RAB18, RAB3GAP2, RAP1B, RARS2, RBSN, RFC4, RNASEH2A, RNASEH2C, RNF113A, RNU2-2, RNU4-2, RNU5B-1, RNU6ATAC, RUSC2, SATB1, SCN1A, SCN8A, SDHD, SEPSECS, SLC12A5, SLC18A2,
SLC1A4, SLC25A12, SLC25A22, SLC25A46, SLC2A1, SLC39A14, SLC9A6, SMC1A, SMC3, SMPD4, SNAP29, SNRPN, SPTAN1, SRSF1, STAMBP, SUPT7L, TAF2, TBC1D20, TBC1D24, TBCD, TCF4, TM2D3, TMEM165, TOE1, TOMM7,
TRAPPC12, TRAPPC2L, TRAPPC6B, TRAPPC9, TREX1, TRIO, TSEN15, TSEN2, TSEN34, TSEN54, TUBGCP2, UBA5, UBE3A, UBTF, UFC1, UGGT1, UNC13A, VARS1, VPS11, VPS50, VPS53, VRK1, WARS1, WDR37, WDR73,
WWOX, YRDC, ZEB2, ZNHIT3, ZRSR2, ZSWIM6

Exact source: HP:0005484
